GO term: xylulose catabolic process
Species: Schizosaccharomyces pombe
Database: Gene Ontology annotations
Description: The chemical reactions and pathways resulting in the breakdown of xylulose, the ketopentose threo-2-pentulose.
Identifier: GO:0005998
Synonyms: xylulose breakdown; xylulose catabolism; xylulose degradation
Parent terms: is a xylulose metabolic process; is a pentose catabolic process
Aspect: biological process
Evidence codes: ISO sequence orthology

Genes annotated directly (1):
- xks1 (xylulose kinase): involved in, ISO
